Organism: Rattus norvegicus
Source: Rat Genome Database disease ontology annotations
Evidence codes: ISO sequence orthology

Genes annotated directly (1):
- Pln (phospholamban): ISO from CTD; ISO from OMIM; ISO from ClinVar PMID:25741868

Disease: dilated cardiomyopathy 1P
A dilated cardiomyopathy that has material basis in mutation in the PLN gene on chromosome 6q22.
Identifier: DOID:0110439
Synonyms: CMD1P
Parent terms: is a monogenic disease; is a dilated cardiomyopathy
